GO0030506 ankyrin binding
Rattus norvegicus, miEAA, miRWalk GO mature

microRNAs (1):
- rno-miR-1-3p
